# T cell costimulation

Organism: Gallus gallus
Source: Gene Ontology annotations
Aspect: biological process
Evidence codes: IBA biological aspect of ancestor; IEA electronic annotation; ISS sequence or structural similarity

The process of providing, via surface-bound receptor-ligand pairs, a second, antigen-independent, signal in addition to that provided by the T cell receptor to augment T cell activation.

Genes annotated directly (7):
- CARD11 (caspase recruitment domain family member 11): involved in, IEA
- CAV1 (caveolin 1): involved in, IEA; ISS
- CD28 (CD28 molecule): involved in, IBA
- CD5 (CD5 molecule): involved in, IBA
- HHLA2 (HHLA2 member of B7 family): involved in, IEA
- ICOS (inducible T cell costimulator): involved in, IEA; IBA
- LOC107050724 (proto-oncogene vav-like): involved in, IEA

Further genes annotated to more specific terms (1):
- CD81 (CD81 molecule)

Identifier: GO:0031295
Synonyms: T cell co-stimulation; T lymphocyte costimulation; T-cell co-stimulation; T-cell costimulation; T-lymphocyte costimulation
Parent terms: is a lymphocyte costimulation; is a positive regulation of T cell activation
Child terms with annotated genes: CD4-positive, alpha-beta T cell costimulation (1)
